Organism: Homo sapiens
Source: Enrichr library Reactome 2022
Set type: genes taking part in a curated pathway
Resource: https://reactome.org/download-data

Genes (165):
MAP2K4, H2BC3, MAPK1, RPS6KA3, IL1A, CABIN1, UBE2C, MOV10, ATM, H3-3B, H2BC17, AGO1, MRE11, RB1, MAPK7, H3C7, IGFBP7, CCNA2, ANAPC1, H2BC14, ARTN, IL6, UBE2D1, TERF1, H1-4,
MAPKAPK3, MAP3K5, SCMH1, H2BC1, HMGA1, CDC16, ANAPC2, TFDP1, ACD, RBBP7, CDK6, ANAPC15, H2AJ, NFKB1, H2AZ2, E2F1, H2AC7, E2F3, TXN2, CDKN1A, H2BC21, COMMD3-BMI1, CDK2, UBE2E1, TNRC6A,
MINK1, RAD50, H2BC4, MDM4, UBB, ID1, CBX4, H2AC20, MAPKAPK5, H4C15, KDM6B, TP53, ETS2, CDKN2D, RPS6KA2, RPS6KA1, H2BC11, MAPK14, PHC3, EZH2, CBX8, H2BC5, H1-3, ANAPC7, CBX6,
UBE2S, RBBP4, STAT3, MAP4K4, H2BC12L, FOS, TERF2IP, MAPK8, CDC23, H1-0, RING1, H3-4, H2AC6, IFNB1, EP400, H2AC14, PHC2, SUZ12, AGO4, ETF1, H2AC19, DAND5, CCNA1, MAPK3, LMNB1,
CCNE2, CDC26, CDKN2B, CDC27, MAPK9, EHMT2, H2BC9, KAT5, TINF2, H2BC13, MAPKAPK2, EHMT1, TERF2, AGO3, POT1, H1-5, H2AC4, TNRC6C, TNRC6B, CBX2, MAPK11, RELA, MDM2, CDKN1B, ETS1,
CDKN2A, E2F2, ASF1A, MAP2K7, FZR1, RPS27A, RNF2, TFDP2, UBA52, ANAPC16, EED, ANAPC11, HIRA, H2BC26, CDKN2C, H1-1, CEBPB, CXCL8, H2AB1, MAPK10, TNIK, H1-2, ANAPC5, CDK4, H3C13,
UBN1, MAP2K3, UBC, H2BC15, JUN, HMGA2, H2AZ1, H2BC12, ANAPC10, CCNE1, PHC1, H2AX, VENTX, ANAPC4, MAP2K6

Gene list: Cellular Senescence R-HSA-2559583
